Phenotype: abdominal 1 ventral oblique muscle cell
Species: Drosophila melanogaster
Database: FlyBase phenotype annotations (phenotypic class, or the anatomical structure affected)
Description: Any muscle cell (FBbt:00005074) that is part of some abdominal 1 ventral oblique muscle (FBbt:00058486).
Identifier: FBbt:00000665
Synonyms: A1 VO cell
Parent terms: is a A1-7 ventral oblique muscle cell; is a abdominal 1 oblique muscle cell; part of abdominal 1 ventral oblique muscle
Child terms with annotated genes: muscle cell of abdominal 1 ventral oblique muscle 1 (2); muscle cell of abdominal 1 ventral oblique muscle 2 (2); muscle cell of abdominal 1 ventral oblique muscle 3 (1)

Genes whose perturbation gives this phenotype (1):
- insc (inscuteable): insc<8> PMID:9347916

Further genes annotated to more specific terms (1):
- rho (rhomboid)
